TBPL2 (Homo sapiens): relations recorded in curated interaction databases

TBPL2 interacts with DNAJB4 (BioGRID) [PMID 15234975]; DNAJB5 (BioGRID) [PMID 18555775]; GTF2A1 (BioGRID) [PMID 17643375]; KPNA2 (BioGRID) [PMID 15234975]; MAP4K4 (BioGRID) [PMID 15234975]; NFYC (BioGRID) [PMID 19351825]; PLEKHA4 (BioGRID) [PMID 31091453]; RECQL4 (BioGRID) [PMID 29229926]; TAF3 (BioGRID) [PMID 17704303]; TBPL1 (BioGRID) [PMID 17643375].